# sucrose alpha-glucosidase activity

Organism: Candida albicans SC5314
Source: Gene Ontology annotations
Aspect: molecular function
Evidence codes: IBA biological aspect of ancestor; IDA direct assay

Catalysis of the reaction: sucrose + H2O = alpha-D-glucose + beta-D-fructose.

Genes annotated directly (2):
- CAALFM_C504940WA (uncharacterized protein): enables, IBA
- MAL2 (oligo-1,6-glucosidase IMA1): enables, IDA PMID:1400249; IDA PMID:1974885; IBA

Identifier: GO:0004575
Synonyms: sucrose alpha-D-glucohydrolase activity
Parent terms: is a beta-fructofuranosidase activity; is a alpha-glucosidase activity
